# Human adenovirus 36 fiber

Organism: Homo sapiens
Source: Enrichr library Virus-Host PPI P-HIPSTer 2020
Set type: human proteins that interact, or are predicted to interact, with a virus or viral protein
Resource: http://phipster.org/

Genes (70):
- ANK1 (ankyrin 1)
- ANK2 (ankyrin 2)
- ANK3 (ankyrin 3)
- ANKK1 (ankyrin repeat and kinase domain containing 1)
- ANKRD13C (ankyrin repeat domain 13C)
- ANKRD16 (ankyrin repeat domain 16)
- ANKRD44 (ankyrin repeat domain 44)
- ANKRD49 (ankyrin repeat domain 49)
- ANKRD55 (ankyrin repeat domain 55)
- ANKRD60 (ankyrin repeat domain 60)
- ANKRD66 (ankyrin repeat domain 66)
- AP2A1 (adaptor related protein complex 2 subunit alpha 1)
- APP (amyloid beta precursor protein)
- ARRB2 (arrestin beta 2)
- ASB12 (ankyrin repeat and SOCS box containing 12)
- ATM (ATM serine/threonine kinase)
- B2M (beta-2-microglobulin)
- BAG3 (BAG cochaperone 3)
- BARD1 (BRCA1 associated RING domain 1)
- BCAN (brevican)
- BRCA1 (BRCA1 DNA repair associated)
- BTNL2 (butyrophilin like 2)
- CASKIN1 (CASK interacting protein 1)
- CD4 (CD4 molecule)
- CDKN2A (cyclin dependent kinase inhibitor 2A)
- CLMP (CXADR like cell adhesion molecule)
- CSNK2A1 (casein kinase 2 alpha 1)
- CTNNB1 (catenin beta 1)
- CXADR (CXADR cell adhesion molecule)
- DIAPH1 (diaphanous related formin 1)
- DTX3 (deltex E3 ubiquitin ligase 3)
- FN1 (fibronectin 1)
- GRB2 (growth factor receptor bound protein 2)
- HAPLN4 (hyaluronan and proteoglycan link protein 4)
- HLA-DMA (major histocompatibility complex, class II, DM alpha)
- ICOSLG (inducible T cell costimulator ligand)
- IGSF8 (immunoglobulin superfamily member 8)
- ILK (integrin linked kinase)
- KIDINS220 (kinase D interacting substrate 220)
- LRIG3 (leucine rich repeats and immunoglobulin like domains 3)
- MDM2 (MDM2 proto-oncogene)
- NECTIN1 (nectin cell adhesion molecule 1)
- NECTIN3 (nectin cell adhesion molecule 3)
- NFKB1 (nuclear factor kappa B subunit 1)
- NOTCH1 (notch receptor 1)
- PFAS (phosphoribosylformylglycinamidine synthase)
- RAD23B (RAD23 nucleotide excision repair protein B)
- SFN (stratifin)
- SMAD3 (SMAD family member 3)
- SRC (SRC proto-oncogene, non-receptor tyrosine kinase)
- SRPK2 (SRSF protein kinase 2)
- STAT1 (signal transducer and activator of transcription 1)
- STAT3 (signal transducer and activator of transcription 3)
- TANC2 (tetratricopeptide repeat, ankyrin repeat and coiled-coil containing 2)
- TNKS (tankyrase)
- TNKS2 (tankyrase 2)
- TRIM28 (tripartite motif containing 28)
- UBC (ubiquitin C)
- USH1G (USH1 protein network component sans)
- VCAM1 (vascular cell adhesion molecule 1)
- VSIG4 (V-set and immunoglobulin domain containing 4)
- VSIG8 (V-set and immunoglobulin domain containing 8)
- VTCN1 (V-set domain containing T cell activation inhibitor 1)
- YWHAB (tyrosine 3-monooxygenase/tryptophan 5-monooxygenase activation protein beta)
- YWHAE (tyrosine 3-monooxygenase/tryptophan 5-monooxygenase activation protein epsilon)
- YWHAG (tyrosine 3-monooxygenase/tryptophan 5-monooxygenase activation protein gamma)
- YWHAH (tyrosine 3-monooxygenase/tryptophan 5-monooxygenase activation protein eta)
- YWHAQ (tyrosine 3-monooxygenase/tryptophan 5-monooxygenase activation protein theta)
- YWHAZ (tyrosine 3-monooxygenase/tryptophan 5-monooxygenase activation protein zeta)
- ZDHHC13 (zDHHC palmitoyltransferase 13)
